PMC11481653-mmc33.pdf-122-ESR2_ESR2
Homo sapiens, Harmonizome dataset Rummagene Transcription Factor Associations 2026

Study: PMC11481653
Set type: transcription factor
Association: gene-transcription factor associations from automated text-mining of biomedical literature
Measurement: association by text-mining

Genes (16):
- NOS2 (nitric oxide synthase 2)
- PPARG (peroxisome proliferator activated receptor gamma)
- CDK2 (cyclin dependent kinase 2)
- PKIA (cAMP-dependent protein kinase inhibitor alpha)
- CCNA2 (cyclin A2)
- GSK3B (glycogen synthase kinase 3 beta)
- AR (androgen receptor)
- ESR2 (estrogen receptor 2)
- HSP90AB1 (heat shock protein 90 alpha family class B member 1)
- CAMSAP2 (calmodulin regulated spectrin associated protein family member 2)
- MAPK14 (mitogen-activated protein kinase 14)
- PTGS2 (prostaglandin-endoperoxide synthase 2)
- ESR1 (estrogen receptor 1)
- DPP4 (dipeptidyl peptidase 4)
- PRSS1 (serine protease 1)
- CHEK1 (checkpoint kinase 1)
